Organism: Homo sapiens
Source: Harmonizome dataset GeneRIF Biological Term Annotations
Set type: biological term
Association: gene-biological term associations from literature-supported statements describing functions of genes
Measurement: association by literature curation

Genes (15):
ABCG2, BCHE, CABP2, CST3, GRIK2, GRXCR2, IL4, LEP, SERPING1, SHBG, SOCS3, SRD5A2, TNFRSF4, TNFSF4, VWF

Set: moderatetosevere
